SB 239063
Homo sapiens, Probes & Drugs

Targets (17):
- CSNK1A1 (casein kinase 1 alpha 1): biochemical pActivity 6.3
- CSNK1D (casein kinase 1 delta): biochemical pActivity 7.6
- CYP1A2 (cytochrome P450 family 1 subfamily A member 2): biochemical pActivity 4.5
- CYP2C19 (cytochrome P450 family 2 subfamily C member 19): biochemical pActivity 5.1
- CYP2C9 (cytochrome P450 family 2 subfamily C member 9): biochemical pActivity 5.1
- CYP2D6 (cytochrome P450 family 2 subfamily D member 6 (gene/pseudogene)): biochemical pActivity 4.9
- FRK (fyn related Src family tyrosine kinase): biochemical pActivity 6.1
- KDM4E (lysine demethylase 4E): biochemical pActivity 4.5
- LCK (LCK proto-oncogene, Src family tyrosine kinase): biochemical pActivity 5.9
- MAP4K4 (mitogen-activated protein kinase kinase kinase kinase 4): biochemical pActivity 7.4
- MAP4K5 (mitogen-activated protein kinase kinase kinase kinase 5): biochemical pActivity 6.6
- MAPK9 (mitogen-activated protein kinase 9): biochemical pActivity 6.2
- MINK1 (misshapen like kinase 1): biochemical pActivity 6.4
- PRKD2 (protein kinase D2): biochemical pActivity 5.3
- PRKD3 (protein kinase D3): biochemical pActivity 5.8
- RAF1 (Raf-1 proto-oncogene, serine/threonine kinase): biochemical pActivity 4.3
- RORC (RAR related orphan receptor C): biochemical pActivity 4.65
